microRNA set: CTD-2047H16.4
Species: Homo sapiens
Database: miEAA, NPInter precursor

microRNAs (3):
hsa-mir-210, hsa-mir-24-1, hsa-mir-411
